Organism: Homo sapiens
Source: ChEA3 tissue library, osteoblast
Content: genes co-expressed with the factor in samples of this tissue

Co-expressed genes (300):
ZBTB37, ZYG11B, DMXL1, BLTP1, VPS13D, ACAP2, SNX13, SHPRH, VPS13B, CPLANE1, ATM, ARHGAP12, SETX, XRN1, FRS2, KMT2C, MKLN1, DENND4C, HIPK3, HECTD1, ZNF780B, RALGAPA1, HERC1, DST, ZNF221,
SPG11, LNPEP, TCP11L2, ZNF652, USP34, ZNF808, UBR2, ZBED6, PALS2, ZNF570, RB1CC1, PIKFYVE, ATG2B, JMY, ZSCAN23, KIF27, ELK4, NCOA2, VPS50, FBXL4, DOP1A, TEX35, INO80D, ARHGEF12, ZNF624,
FMO5, TRAPPC8, PLEKHM3, DNAJC13, RBMS3, BRWD1, TOGARAM1, SERAC1, BMPR1A, TRPM7, ANKRD36, TTC34, SCYL3, FAT4, ZNF708, ZBTB44, VPS13C, ZNF148, GAB1, DSE, PHC3, POFUT3, WDFY3, ADGB, BIRC6,
TDRD3, N4BP2, WASHC4, LRBA, TBC1D5, ZNF836, SLC30A7, RP11-484L7.2, ZBTB20, WDR7, ZNF436, ZNF510, ZNF484, ZNF91, ZNF417, ZBTB41, HMBOX1, ANKRD36C, NBAS, KIAA0825, RIMKLBP2, FER, ZNF623, UBR5, BRD10,
TECRL, AC000367.1, PTPN4, TRIM13, ANKIB1, ZNF81, MPDZ, MYO9A, ERCC6L2, USP24, PRDM5, ATL3, MED13, SETBP1, KIDINS220, DENND1B, USP9X, MIER1, STX17, ZSCAN31, ZC3H11A, EXOC4, BAZ2B, KDM5A, SBF2,
ZXDA, TTBK2, CLIP4, RESF1, TNKS, TMEM106B, AC092881.1, ZNF805, EPS15, RAB33B, CREBRF, ZSCAN20, ELF2, KANSL1L, ANKRD44, ATF2, SOX4, UTRN, BICC1, RAB11FIP1P1, NHLRC2, FBXO25, STXBP5, HYCC2, NOTCH2,
TULP4, RAP2A, VPS8, GCSAML, TBC1D12, CEP350, ZNF717, ATAD2B, SNRK, DENND4A, TBL1XR1, BBS9, ZNF638, APPBP2, KLHL11, ZNF615, GGNBP1, SMAD4, JMJD1C, CACUL1, ARHGAP5, STXBP4, HSPE1P26, LCA5, MIB1,
RBM12B, HSPD1P11, RNF169, INVS, SMG1, TIGD1, UBE4A, ZNF776, CEP162, MGA, TRIM2, RP11-113D6.10, SKIC3, ANKAR, HECA, HMCN1, CENPC, CLEC4E, GDAP2, LRRC37A16P, ZNF772, MACF1, ZNF141, ASB8, ZFP30,
ZBTB10, PTPRG, FAM151B, LRIG2, ASH1L, KRABD2, RP11-317B17.4, ADCY9, ZFYVE9, CARF, EBF1, PHKB, SWT1, SLC30A4, MAF, PCDH18, TOR1AIP1, HAPSTR1, TRIM17, RNF180, TMEM135, ZNF280D, ZNF236, RPS4XP5, PARGP1,
CTD-2339M3.1, ZNF780A, MYCBP2, CDH11, MON2, UBN2, SLC39A9, RP11-322D14.1, AC013264.1, DYRK1A, CFL1P1, MINDY4, SMG1P1, DSEL, CEP85L, FGF14, OTULIN, ANKRD10, RO60, WDR35, NF1, CSPG4P11, SHOC1, VCPIP1, PTEN,
DYNC2H1, ZNF737, ANGEL2, SLC49A4, PIK3C2A, TBC1D32, ZNF75D, IFT70B, CYP46A1, THADA, CH17-64J14.4, RC3H1, TRAPPC11, ZRANB1, DDHD1, RP11-274B21.1, PAPOLG, SNX14, PDP1, FAM135A, SEPSECS, DMXL2, FZD5, GPC6, MBD5,
ZNF441, CCDC171, CHIC1, RP11-33B1.1, PTAR1, ACOX1, ZZZ3, KLHL24, FAT1, BTBD8, ESYT2, TAOK1, RP11-792A8.3, ICA1L, SYDE2, CTNNB1, USF3, PRDX2P3, RASGEF1B, AHR, KRIT1, PCM1, ANKRD36B, RP11-453N18.1, GLIPR1L1

Transcription factor: ZNF573 (zinc finger protein 573)
